Organism: Homo sapiens
Source: Gene Ontology annotations
Aspect: biological process
Evidence codes: IEA electronic annotation; IMP mutant phenotype

Genes annotated directly (4):
- NTSR1 (neurotensin receptor 1): involved in, IEA
- APOE (apolipoprotein E): involved in, IMP (occurs in amygdala) PMID:24412220
- RAG1 (recombination activating 1): involved in, IEA
- EPHB2 (EPH receptor B2): involved in, IEA

Further genes annotated to more specific terms (8):
DRD1 DRD2 GRP GRPR MEF2C NPAS2 PENK UCN

GO term: regulation of behavioral fear response
Any process that modulates the frequency, rate or extent of behavioral fear response.
Identifier: GO:2000822
Synonyms: regulation of behavioural fear response
Parent terms: is a regulation of defense response; is a regulation of behavior; is a regulation of fear response
Regulates: regulates behavioral fear response
Child terms with annotated genes: negative regulation of behavioral fear response (1); positive regulation of behavioral fear response (7)
